Organism: Mus musculus
Source: miEAA, GO Annotations indirect mature

microRNAs (1):
- mmu-miR-181a-5p

microRNA set: corneocyte development (GO:0003335)
